C32
Homo sapiens, Harmonizome dataset CCLE Cell Line Gene Expression Profiles

Set type: cell line
Association: gene-cell line associations by differential expression of gene across cell lines
Measurement: gene expression by microarray

High expression (378):
SLC39A12, CPA2, ZNF441, GLRX2, RABIF, AGAP3, LINC00326, SLC37A3, YWHAG, KRTAP7-1, TRIM51, RO60, AHCYL2, DYDC2, MMP8, PYROXD2, SLC4A2, ZBED6, UHMK1, ROPN1, SRGAP2, KRT27, STRIP2, UBE3C, PPP1R12B,
DUSP23, ZSCAN21, ATP6V1F, ZCCHC17, ZKSCAN5, PHLDA2, DYNLT3, GAL3ST4, ZNHIT1, PGK1, DDX59, VGF, CPED1, DSTYK, PAX3, LINC01587, DNAI3, CDC73, TMEM209, TNPO3, HMCN1, SEM1, SDHC, LINC00520, CNOT4,
SAMTOR, NCSTN, PIP4P2, PNLIPRP3, NDUFB2, TBC1D4, DUSP12, THAP5, LOC93432, MTERF1, DACT3, LOC100507477, PHLDA3, MROH9, DLD, GCC1, B4GALT6, ZC3H7A, RCAN1, ARPC1B, RPS27L, PCDHB16, PPFIA4, CSRP2, PLOD3,
SOX13, RPL23AP32, UCN2, CHST6, SLC67A1-AS, LOC285000, TTLL4, WASL, ABCF2, STK16, RHEB, SLC41A1, IFI16, PRR7, ANKS1A, TAGLN2, TRAK2, LINC00518, H1-9P, ING3, CDK5, SLC25A17, ITIH6, ZNF697, MIMS1,
GTF2H5, CA5B, NINJ1, QDPR, POLR2J, LRGUK, TPR, KLHL21, ART3, BFSP1, CUBN, MDFIC, MEPCE, SLAMF9, PRNP, SPATS1, SCRG1, DNAH9, ASPA, ANKRD7, CUL1, PNPLA8, INPP5F, TPMT, CYGB,
TMEM242, MKLN1, MREG, SRI, GTF2A1, SDCBP, KDR, ZNF800, CTTNBP2, ACSL3, SPTSSA, SNTB2, AP1S1, FMC1, TFB1M, EGLN1, ETNK2, NDUFS2, SYN3, LRRK2, NES, ARLN, UFC1, PDK1, COPA,
CAMSAP2, SDHAF3, STXBP1, LY96, PEX19, TACR2, TKTL1, LCE1B, IGSF8, BEST1, ITPR1, IMMP2L, BNIP3, SERPINA3, TRAF3IP2, LAMB4, CHPF, BCHE, FKBP1A, COPG2, TRPM3, ETV3, NMNAT1, C10orf90, GALNT11,
NPC1, RINT1, PLXNB3, ATOX1, STMP1, RNF145, TP53TG1, ANKRD54, CPN1, SYNM, VPS50, ITGA10, GDNF, LOC100130705, TMEM168, SYPL1, NOX3, OPN1SW, PI15, CHPF2, SLC25A40, NAT16, TMEM140, MCOLN3, KRR1,
CLDN20, LMNA, LRPAP1, TSC22D4, SH3TC2, S100B, NOX4, THEM4, COL11A2, MKRN1, SEMA3B, AEN, BRI3, TNFRSF19, MLIP, GDF15, ATP5MF, SSBP1, IMPDH1, FREM1, KIRREL1, ZNF827, NT5DC3, ARL8A, DYNC2I1,
WDR91, LINC00310, EIF2AK4, ZC3HC1, LINC02915, ZNF654, IFRD1, MOXD1, MAFF, PFKFB4, GLUD2, CSPG4, MGC27345, TEX41, ST7-OT4, DTWD2, RNF175, TMEM17, SEMA4C, DYNC1I1, MRPS33, CSRP1, MYOT, TBX2, CYP51A1,
UBE2H, PDXP, CHL1, BIRC2, RNPEP, MMP16, SDC3, NHEJ1, FBXO7, CBLL1, PRSS33, TMTC2, VWA5A, ZMAT3, KAT2B, TYW5, BECN1, ARHGEF11, ZKSCAN1, LOXL4, CDH19, PLPP4, RNF2, KRT9, SH2D1B,
PLA1A, ENPP2, DNAJB6, RAB29, RAB11FIP2, NDUFA5, DCAF8, BBS5, ETV1, NFATC2, LRRTM4, PMPCB, TPTE2P6, HCCAT5, RNF6, SLC35A5, TMX4, TIMM17A, MRGPRX2, ST6GALNAC3, BCAP29, TTYH2, KIF6, ADGRG2, NEK1,
CCDC140, AK4, SCARB1, HLA-DRB6, LAMA4, GHR, LOC100507194, ALDOC, C4orf54, ZNF655, CHL1-AS2, EDNRB, ENO1, EVI5, CREBL2, COL9A1, ZPLD1, TRIM9, SHC4, AIM2, BPNT2, RGS12, HLA-DMA, EGF, DUSP14,
DCT, ARPC1A, CHCHD3, SSH1, PCDHB15, CPEB2, POMP, SLC26A4, DPYSL4, RXRG, GSN, WIPI1, LAMTOR4, ZFP91, LOC646268, GAS7, ZNF394, TRPM8, SOX8, PYGB, HLA-DPA1, SEMA3E, PHACTR1, ENTHD1, NCAPG2,
TTC14, NRP2, CRYBB2P1, NOM1, OR10A3, SDC2, LRP12, ZFYVE16, UTS2B, BHLHE40, CDC16, S100A1, CALU, LINC00327, GPM6B, SERPINA12, MLANA, PTPRZ1, MBNL2, PLEKHS1, TBC1D7, SERPINE2, ICAM1, CHPT1, LINC00051,
TRPV2, GPR19, SLC35B4

Low expression (208):
FOXRED1, CCNQ, SPSB2, PPP1R10, TRAPPC12, ATAD1, TUG1, CPSF3, ZXDA, RBM39, MYORG, LDLR, NPPB, ZBTB5, TIGD1, FUBP1, C2orf68, UGT1A8, GJA8, PCDHA5, PLCXD3, RFPL3, DDHD2, ZCCHC12, COPS7B,
WDR5B, STOML2, COQ5, EIPR1, MINPP1, PLPBP, TUBD1, MCEE, DMRT3, EIF4E2, APH1A, DCAF12, CWC15, PIGO, GIP, SUSD5, SERP1, GALT, CLDN14, FREM3, KRABD2, CENATAC, HHLA2, ZBTB32, EXOSC3,
DCST2, MRPL58, CCM2, NUP37, C1QTNF4, TEPSIN, RBM15B, ISCA2, LARP4B, ERLIN2, JMJD4, TRAV34, YME1L1, ZNF839, SMIM19, KAT14, BORCS6, FANCG, PCP2, TNFRSF10C, SIGLEC8, TLCD1, ATXN8OS, RNF214, GIGYF2,
CCDC25, DDAH2, EFS, BIRC7, TBL3, CD274, CUTC, ENTPD4, GNMT, TMCO6, ALKAL2, THOC6, RPP38, LOC100631378, FAM216B, KAT8, PAK2, LOC145694, SPIB, SHD, SFRP5, IL18R1, LY86-AS1, DCAF10, HMGB3P1,
DNAAF2, ILKAP, TMEM130, CWF19L2, CCDC6, ST6GALNAC4, FNTA, ZNF691, PDE6D, HSPA14, ZNF48, NDUFA10, CAB39, PRR3, DNMT3B, SPAG17, KLF1, BCAT2, DXO, TMEM223, FAM120AOS, TAS2R9, VTCN1, FAM193B, RBM17,
CHIT1, ZFAND4, SNAPIN, CCDC57, PIM1, KLHDC2, OPN3, SFTPB, TRPV1, PLPP6, LOC401068, IRF8, GRK4, SMCO4, ITGB1BP1, CFDP1, C10orf55, GALNT9, MYCBPAP, HPCA, NUDT5, OR3A2, NT5C, PHKA1-AS1, STT3A,
NUCLEOLIN, TMEM141, ELP4, LOC100506489, WDR97, PLCXD2, DPAGT1, KNSTRN, CHTF18, CDKL2, TTC7A, KLRG1, RNF170, GTF2E2, IMPG2, UBE2R2, MARVELD3, POU3F4, UBAP2, WAC, NSMCE1, POTEKP, LOC100505570, ACP1, CCAR2,
BEST4, ZIC5, RNF38, MAFG-AS1, UBAP1, CAMLG, LINC01553, LINC00226, ZNF609, PCSK7, TEX35, IQSEC3, HAUS4, ZSWIM1, EIF2AK1, RCOR2, JTB, ANO8, PTEN, HMX1, PARG, MIB1, AQP6, ALOX15, TGIF2,
CCNY, FBXO46, MRPS10, DAO, SSPOP, ROBO2, GSDMB, CASP5
